GO0090136 epithelial cell cell adhesion
Mus musculus, miEAA, miRWalk GO mature

microRNAs (6):
- mmu-miR-124-3p
- mmu-miR-133a-3p
- mmu-miR-1a-3p
- mmu-miR-301b-3p
- mmu-miR-340-5p
- mmu-miR-541-5p
